# ASAH1

Organism: Homo sapiens
Source: miEAA, NPInter mature

microRNAs (16):
- hsa-miR-1287-5p
- hsa-miR-1294
- hsa-miR-136-3p
- hsa-miR-148a-3p
- hsa-miR-181d-5p
- hsa-miR-27a-3p
- hsa-miR-27b-3p
- hsa-miR-3138
- hsa-miR-3168
- hsa-miR-337-3p
- hsa-miR-342-3p
- hsa-miR-431-3p
- hsa-miR-553
- hsa-miR-573
- hsa-miR-603
- hsa-miR-873-5p
